microRNA set: positive regulation of DNA damage response, signal transduction by p53 class mediator resulting in transcription of p21 class mediator (GO:1902164)
Species: Mus musculus
Database: miEAA, GO Annotations indirect mature

microRNAs (1):
mmu-miR-125b-5p
